Organism: Saccharomyces cerevisiae S288C
Source: Alliance of Genome Resources disease annotations
Evidence codes: IEA electronic annotation

Associated genes (1):
- PRE3 (proteasome core particle subunit beta 1): implicated via orthology, IEA based on PSMB9 (Hsa)

Further genes annotated to more specific terms (5):
UMP1, PUP1, ADD66, PRE4, PRE2

Disease: proteasome-associated autoinflammatory syndrome
An autoinflammatory disease that is characterized by early onset, dermatitis, dysregulation of the immune response and variable features of recurrent fever, joint contractures, lipodystrophy, hepatosplenomegaly, anemia and calcifications.
Identifier: DOID:0060913
Synonyms: proteasome-associated autoinflammatory syndromes; PROTEOSOME-ASSOCIATED AUTOINFLAMMATORY SYNDROME
Parent terms: is a autoinflammatory disease; is a lipodystrophy; is a Hereditary Autoinflammatory Diseases
Child terms with annotated genes: proteasome-associated autoinflammatory syndrome 1 (1); proteosome-associated autoinflammatory syndrome 2 (1); proteosome-associated autoinflammatory syndrome 4 (1); proteosome-associated autoinflammatory syndrome 3 (1); proteosome-associated autoinflammatory syndrome 5 (1)
